DBTRG05MG-central nervous system
Homo sapiens, Enrichr library Achilles fitness

Set type: genes whose shRNA knockdown changes the fitness of a cancer cell line more than in other lines
Resource: http://www.broadinstitute.org/achilles

Fitness increased (80):
- ADNP (activity dependent neuroprotector homeobox)
- ALDH9A1 (aldehyde dehydrogenase 9 family member A1)
- ARPC1B (actin related protein 2/3 complex subunit 1B)
- BARHL1 (BarH like homeobox 1)
- CASP14 (caspase 14)
- CBLL2 (Cbl proto-oncogene like 2)
- CCL25 (C-C motif chemokine ligand 25)
- CCL7 (C-C motif chemokine ligand 7)
- CCR7 (C-C motif chemokine receptor 7)
- CDKN1A (cyclin dependent kinase inhibitor 1A)
- CPA6 (carboxypeptidase A6)
- EEF2 (eukaryotic translation elongation factor 2)
- EFCAB11 (EF-hand calcium binding domain 11)
- EGR2 (early growth response 2)
- ERBIN (erbb2 interacting protein)
- FBXW11 (F-box and WD repeat domain containing 11)
- FOXA3 (forkhead box A3)
- FOXK2 (forkhead box K2)
- FOXM1 (forkhead box M1)
- GAL3ST4 (galactose-3-O-sulfotransferase 4)
- GPR143 (G protein-coupled receptor 143)
- GPR83 (G protein-coupled receptor 83)
- GTF2A1L (general transcription factor IIA subunit 1 like)
- H2AC6 (H2A clustered histone 6)
- HAAO (3-hydroxyanthranilate 3,4-dioxygenase)
- HNF1A (HNF1 homeobox A)
- HNF4G (hepatocyte nuclear factor 4 gamma)
- HNRNPA1 (heterogeneous nuclear ribonucleoprotein A1)
- HNRNPA1L2 (heterogeneous nuclear ribonucleoprotein A1 like 2)
- HNRNPA1P10 (heterogeneous nuclear ribonucleoprotein A1 pseudogene 10)
- HNRNPK (heterogeneous nuclear ribonucleoprotein K)
- HNRNPM (heterogeneous nuclear ribonucleoprotein M)
- HRK (harakiri, BCL2 interacting protein)
- IARS2 (isoleucyl-tRNA synthetase 2, mitochondrial)
- IKBKB (inhibitor of nuclear factor kappa B kinase subunit beta)
- IL12RB1 (interleukin 12 receptor subunit beta 1)
- INMT (indolethylamine N-methyltransferase)
- ISCU (iron-sulfur cluster assembly enzyme)
- KCNJ2 (potassium inwardly rectifying channel subfamily J member 2)
- KIR3DX1 (killer cell immunoglobulin like receptor, three Ig domains X1 (pseudogene))
- LTB4R (leukotriene B4 receptor)
- LUC7L (LUC7 like)
- MAP3K8 (mitogen-activated protein kinase kinase kinase 8)
- MAP6 (microtubule associated protein 6)
- MAPK4 (mitogen-activated protein kinase 4)
- MED14 (mediator complex subunit 14)
- MEX3D (mex-3 RNA binding family member D)
- MRPL38 (mitochondrial ribosomal protein L38)
- MYBBP1A (MYB binding protein 1a)
- MYO18A (myosin XVIIIA)
- NCBP2 (nuclear cap binding protein subunit 2)
- NUP93 (nucleoporin 93)
- PARP10 (poly(ADP-ribose) polymerase family member 10)
- PEX5 (peroxisomal biogenesis factor 5)
- PKD2L2 (polycystin 2 like 2, transient receptor potential cation channel)
- POLA1 (DNA polymerase alpha 1, catalytic subunit)
- POLR2K (RNA polymerase II, I and III subunit K)
- PRDX1 (peroxiredoxin 1)
- PRSS12 (serine protease 12)
- PRSS30P (serine protease 30, pseudogene)
- PSMA7 (proteasome 20S subunit alpha 7)
- PSMB6 (proteasome 20S subunit beta 6)
- PSMC4 (proteasome 26S subunit, ATPase 4)
- PSMD2 (proteasome 26S subunit ubiquitin receptor, non-ATPase 2)
- PTGER1 (prostaglandin E receptor 1)
- RBM10 (RNA binding motif protein 10)
- RNF24 (ring finger protein 24)
- SELE (selectin E)
- SEMA5A (semaphorin 5A)
- SP5 (Sp5 transcription factor)
- SPSB1 (splA/ryanodine receptor domain and SOCS box containing 1)
- SRSF3 (serine and arginine rich splicing factor 3)
- SSRP1 (structure specific recognition protein 1)
- ST6GALNAC6 (ST6 N-acetylgalactosaminide alpha-2,6-sialyltransferase 6)
- TBX3 (T-box transcription factor 3)
- TP53 (tumor protein p53)
- TXNL4A (thioredoxin like 4A)
- UBAP1 (ubiquitin associated protein 1)
- ZNF568 (zinc finger protein 568)
- ZNF805 (zinc finger protein 805)

Fitness decreased (79):
MARF1, OSR1, UGT2B15, PCLO, MARCO, MAN2B2, AGPAT3, ATRX, CHRNB2, EGFL6, SEMA3A, CDH13, PARP6, LAD1, ARG2, ENAM, CDH5, ST8SIA2, CPAP, GCM1, LOC652119, PDCD1, MBD6, GTF2H2C, ZNF195,
RNF138, PDS5B, SCYL3, ELP3, AP3M2, ZNF79, GLS2, ARSF, PRCP, ESCO1, FBXL20, ZBTB26, UMODL1, ITGAV, RARS2, ZNF91, FERMT1, COG3, PLA2R1, SPOCK3, NID1, CNTF, ARL9, THBS3, ABCB5,
RAB5B, NUMB, CLXN, DRP2, LPAR4, BAZ1A, NUDT9, HSDL2, BMP2K, TEAD1, EIF2B3, ITGB3BP, GTF2H2B, GUCY2F, EIF4G1, POLM, MAPK1, HMSD, GTF2H2, GTF2H2C_2, ZNF35, MRGPRD, CRLF3, TAS2R5, SUGT1,
SLC39A1, MEF2A, GRIN1, PISD
